Transcription factor: SOX5 (SRY-box transcription factor 5)
Species: Homo sapiens
Database: ChEA3 tissue library, fibroblast
Content: genes co-expressed with the factor in samples of this tissue

Co-expressed genes (300):
EYA4, ATP2B2, APBA2, ABCC4, KCNK10, NR4A2, PPEF1, ARHGAP28, TAC3, BTG1P1, PDE5A, PGA5, MCC, NTRK1, C14orf180, SPECC1, LPAR1, DTX4, HGF, SCN7A, PLEKHH2, SSX5, NEUROG2, NNAT, ZEB1,
TTYH2, GRIK4, TAMALIN, MAML3, RP11-12A20.7, ZNF106, TSLP, REM1, PGA3, ASXL3, WFIKKN2, DISC1, NPM2, IGFBPL1, TCF21, ABTB3, SFTPA2, IL10RA, CADM1, SVIL, PDLIM4, IRF4, KCNJ16, SLITRK6, CXXC4,
MTRNR2L4, SLC2A13, DRP2, SYK, MYO7A, KALRN, AC006987.6, SPRR2E, GLCE, HIPK2, NINJ1, ITGA9, LEF1, LRRC10B, MPO, ICOS, ARHGAP42, SEMA6D, ARHGAP9, GADD45G, RELL1, IGHE, PARD6G, FCGR3B, MTRNR2L6,
VWA5B2, ST8SIA4, PLK2, RPS6P21, LMX1A, LHFPL5, INSM1, PRRG1, SYT7, CST8, MEP1AP4, AKR1C8, PGLYRP2, SSTR2, AC115115.4, KRTAP9-3, HDC, DMRTB1, AC140725.8, RP5-964H19.2, MAFA, DUTP4, RP11-558F24.2, CENPUP2, SLC29A4P1,
IGKV3OR22-2, AC110754.3, RP11-51E20.1, OR4K5, CBX1P5, ZNF705D, RPL23AP22, F2R, GOLGA2P6, XIRP2, RPL6P21, IRGC, BOD1L2, DOCK4, KYNUP3, PGAM1P11, KLF8P1, RP11-261C10.8, HES6, SLC25A5P9, MSX2, IL12RB1, DACH1, TCHH, RP11-69H7.2,
AF165138.7, PITX1, PAX2, MYCL, MCTP2, TECTB, SNCAIP, SEPTIN4, SLC44A3, ABHD17AP6, LRRC17, EPO, KRTAP9-7, SFTPC, NALF1, LRRD1, GRIA4, EDNRA, AC069063.1, PRR9, RTEL1P1, RELN, ADAM20P1, FAM222A, RP11-527L4.9,
GPT, CTC-425K20.1, TMOD1, RP11-766F14.2, GNAI3, SBK3, CD4, LCE1B, GFRA3, TNFRSF19, PIK3R3, TMC4, RP11-959F10.5, HMGB4, RCL1, FAM197Y9, ZNF684, ANKS1A, PAG1, CNBD2, IRAK1BP1, SLC18A3, RFTN2, RP11-23E10.4, AC013470.8,
CCDC178, CRACDL, SYT17, CRIP2, CFHR3, NEUROG3, FAM135B, RPIAP1, RPRML, GAN, H1-7, HACE1, LPAR3, NGB, NEO1, SLC17A1, HOXB5, ENTPD8, COL4A5, GFOD1, CRB1, TET2, ETS2, CREB5, KRTAP9-2,
SHISA6, CCDC170, SNRK, NOX4, TRPA1, FADS6, TMEM35A, EIF2AK2, RGS2, TBX2, TBC1D3F, NACC2, HOXB3, ZNF688, HSD3BP3, RP4-654H19.2, ALK, RIPPLY3, RPL37P2, LSAMP, PNRC1, PTGR2, LZTS1, BTNL9, AC092638.2,
NPAP1P2, RPL29P2, ZKSCAN1, RP1-131F15.2, ZNF462, SPRY1, INTS6L, CH507-154B10.3, SPATS2, RGS22, SYNM, KRTAP4-4, KRTAP4-2, ZSWIM5, RPL37AP1, RP5-928E24.4, CHRNA4, RP11-463M16.5, RP11-367G18.2, A2M, MAP3K5, TFPI, HOXB2, FOXF1, KCNN3,
DNAJB7, ZNF697, KAT6A, CNN3, SLC12A5, CELP, NUCKS1P1, CYSLTR2, CTD-2528L19.3, SPTB, SPOCK2, ATP2B3, SOBP, CRYBG3, DNAJC12, CHRNA3, DYNLL1P7, RP11-613F7.1, TTC39A, RP11-638L3.4, MTRNR2L12, RP11-208G20.3, MTUS1, BMP2, RP11-749H20.3,
CHGB, RP1, ASGR1, SOX4, PHLDA1, STUM, ICAM2, RPL32P3, DOK6, RAB26, FAM153CP, VWA5A, TMTC1, CACNG3, HDIP1, KRTAP3-2, IPO5P1, PTAFR, CTTNBP2, DNAJC1, DLL3, CNGA1, SUN3, C11orf96, ABCA1
